# serotonin catabolic process

Organism: Caenorhabditis elegans
Source: Gene Ontology annotations
Aspect: biological process
Evidence codes: IMP mutant phenotype

The chemical reactions and pathways resulting in the breakdown of serotonin (5-hydroxytryptamine), a monoamine neurotransmitter occurring in the peripheral and central nervous systems, also having hormonal properties.

Genes annotated directly (1):
- grk-2 (G protein-coupled receptor kinase 2): involved in, IMP PMID:28213524

Identifier: GO:0042429
Synonyms: serotonin breakdown; serotonin catabolism; serotonin degradation
Parent terms: is a phenol-containing compound catabolic process; is a serotonin metabolic process; is a indole-containing compound catabolic process; is a primary amino compound catabolic process
